Thyroid Carcinoma, Nonmedullary 1 (part 2 of 4)
Homo sapiens, Rat Genome Database disease ontology annotations

Identifier: DOID:9006971
Synonyms: NMTC1; NMTC3; THYROID CANCER, NONMEDULLARY, 1; THYROID CANCER, NONMEDULLARY, 3
Parent terms: is a papillary thyroid carcinoma
Evidence codes: IAGP association of genotype and phenotype

Genes annotated directly, continued:
- AP5Z1: IAGP from ClinVar; IAGP from ClinVar PMID:25741868
- MOGS (mannosyl-oligosaccharide glucosidase): IAGP from ClinVar PMID:28492532
- AFF2: IAGP from ClinVar; IAGP from ClinVar PMID:25741868
- EPAS1: IAGP from ClinVar; IAGP from ClinVar PMID:28492532
- CACNA1D: IAGP from ClinVar; IAGP from ClinVar PMID:24033266
- LRPPRC: IAGP from ClinVar; IAGP from ClinVar PMID:25741868
- ENG: IAGP from ClinVar; IAGP from ClinVar PMID:28492532
- DPYD: IAGP from ClinVar; IAGP from ClinVar PMID:10071185
- HACD1: IAGP from ClinVar PMID:28492532
- GNPAT: IAGP from ClinVar; IAGP from ClinVar PMID:25741868
- SALL1: IAGP from ClinVar PMID:25741868
- CELSR3 (cadherin EGF LAG seven-pass G-type receptor 3): IAGP from ClinVar; IAGP from ClinVar PMID:25741868
- JAK3: IAGP from ClinVar; IAGP from ClinVar PMID:11668621; IAGP from ClinVar PMID:17576681; 1 more
- CD33: IAGP from ClinVar PMID:25741868
- COX10: IAGP from ClinVar; IAGP from ClinVar PMID:22592081
- LAMA1: IAGP from ClinVar; IAGP from ClinVar PMID:25741868
- ATP7B: IAGP from ClinVar; IAGP from ClinVar PMID:25741868
- MCPH1: IAGP from ClinVar PMID:25741868
- IQSEC2: IAGP from ClinVar; IAGP from ClinVar PMID:16199547; IAGP from ClinVar PMID:25741868; 1 more
- FRMD7: IAGP from ClinVar; IAGP from ClinVar PMID:25741868
- HK1: IAGP from ClinVar; IAGP from ClinVar PMID:25741868
- DNAH11: IAGP from ClinVar; IAGP from ClinVar PMID:25741868
- NOTCH3: IAGP from ClinVar; IAGP from ClinVar PMID:20038773
- LAMP2: IAGP from ClinVar; IAGP from ClinVar PMID:25741868; IAGP from ClinVar PMID:28492532
- BRAT1: IAGP from ClinVar; IAGP from ClinVar PMID:28492532
- IRF2BP2: IAGP from ClinVar PMID:25741868
- HIBCH (3-hydroxyisobutyryl-CoA hydrolase): IAGP from ClinVar; IAGP from ClinVar PMID:25741868
- F12: IAGP from ClinVar; IAGP from ClinVar PMID:17576681
- PHKA1: IAGP from ClinVar; IAGP from ClinVar PMID:15637709; IAGP from ClinVar PMID:28492532
- SUFU: IAGP from ClinVar; IAGP from ClinVar PMID:26467025
- COL6A2: IAGP from ClinVar; IAGP from ClinVar PMID:12840783; IAGP from ClinVar PMID:15689448
- PC: IAGP from ClinVar PMID:23973720
- SP110: IAGP from ClinVar; IAGP from ClinVar PMID:25741868
- FREM1: IAGP from ClinVar; IAGP from ClinVar PMID:25736269
- HERC1: IAGP from ClinVar; IAGP from ClinVar PMID:28492532
- RIGI: IAGP from ClinVar; IAGP from ClinVar PMID:25741868
- KL: IAGP from ClinVar; IAGP from ClinVar PMID:25741868
- CLCN5: IAGP from ClinVar; IAGP from ClinVar PMID:12637640
- ACO1 (aconitase 1): IAGP from ClinVar; IAGP from ClinVar PMID:25741868
- LIG1: IAGP from ClinVar; IAGP from ClinVar PMID:24033266
- VPS13B: IAGP from ClinVar; IAGP from ClinVar PMID:16648375
- MSL3: IAGP from ClinVar; IAGP from ClinVar PMID:25741868
- PCCB (propionyl-CoA carboxylase subunit beta): IAGP from ClinVar; IAGP from ClinVar PMID:25741868
- XIRP1: IAGP from ClinVar; IAGP from ClinVar PMID:25741868
- PAK3: IAGP from ClinVar; IAGP from ClinVar PMID:25741868
- ENPP1: IAGP from ClinVar; IAGP from ClinVar PMID:28492532
- EGLN3: IAGP from ClinVar PMID:25741868
- DDX3X: IAGP from ClinVar; IAGP from ClinVar PMID:16199547; IAGP from ClinVar PMID:22722829; 2 more
- COL11A2: IAGP from ClinVar; IAGP from ClinVar PMID:28492532
- SPATA7 (spermatogenesis associated 7): IAGP from ClinVar; IAGP from ClinVar PMID:25741868
- ATP13A2: IAGP from ClinVar; IAGP from ClinVar PMID:28492532
- LTBP3: IAGP from ClinVar; IAGP from ClinVar PMID:25741868

Genes annotated directly: IAGP from ClinVar (8105):
A3GALT2, AACS, AADACL4, AADAT, AAGAB, AAK1, AAMP, AANAT, AARS1, AASDH, AASS, AATF, ABCA10, ABCA12, ABCA13, ABCA2, ABCA3, ABCA5, ABCA6, ABCA7, ABCA8, ABCA9, ABCB1, ABCB5, ABCB7,
ABCB8, ABCB9, ABCC1, ABCC10, ABCC11, ABCC2, ABCC3, ABCC4, ABCC5, ABCC6, ABCC9, ABCD1, ABCD3, ABCE1, ABCF1, ABCF3, ABCG1, ABCG2, ABHD10, ABHD12, ABHD14B, ABHD17C, ABHD2, ABHD3, ABHD4,
ABI1, ABI3BP, ABL1, ABL2, ABLIM1, ABLIM2, ABLIM3, ABO, ABR, ABRAXAS1, ABRAXAS2, ABT1, ABTB1, ABTB2, ABTB3, ACAA2, ACACA, ACACB, ACAD10, ACAD8, ACAD9, ACADS, ACADSB, ACADVL, ACAN,
ACAP1, ACAT2, ACBD4, ACBD6, ACCS, ACD, ACE, ACE2, ACER1, ACER3, ACHE, ACIN1, ACKR1, ACKR2, ACLY, ACOT11, ACOT7, ACOT9, ACOX2, ACOX3, ACOXL, ACP1, ACP6, ACRBP, ACSF2,
ACSF3, ACSL1, ACSL5, ACSM2A, ACSM3, ACSM5, ACSS1, ACSS2, ACTA2, ACTB, ACTL6A, ACTN1, ACTN2, ACTR10, ACTR1A, ACTR1B, ACTR3, ACTR5, ACVR1, ACVR1B, ACVR2A, ACVR2B, ACYP1, ADA, ADA2,
ADAM10, ADAM12, ADAM18, ADAM19, ADAM22, ADAM29, ADAM32, ADAM33, ADAM8, ADAM9, ADAMTS10, ADAMTS12, ADAMTS14, ADAMTS15, ADAMTS16, ADAMTS17, ADAMTS18, ADAMTS19, ADAMTS2, ADAMTS20, ADAMTS3, ADAMTS4, ADAMTS7, ADAMTSL1, ADAMTSL3,
ADAMTSL4, ADAMTSL5, ADAP1, ADAP2, ADAR, ADARB1, ADCK2, ADCK5, ADCY10, ADCY2, ADCY3, ADCY4, ADCY6, ADCY7, ADCY8, ADCY9, ADD1, ADGRA2, ADGRA3, ADGRB1, ADGRB2, ADGRB3, ADGRD1, ADGRE1, ADGRE2,
ADGRE5, ADGRF1, ADGRF3, ADGRF5, ADGRG1, ADGRG2, ADGRG4, ADGRG5, ADGRG6, ADGRL2, ADGRL4, ADGRV1, ADH5, ADI1, ADIPOR1, ADIPOR2, ADK, ADNP, ADPRH, ADPRHL1, ADRB3, ADRM1, ADSS1, ADTRP, AEBP1,
AEBP2, AFAP1L1, AFAP1L2, AFDN, AFF1, AFF3, AFF4, AFG1L, AFG2B, AFMID, AFTPH, AGAP1, AGAP2, AGBL1, AGBL2, AGBL4, AGER, AGFG1, AGFG2, AGGF1, AGMAT, AGO1, AGO2, AGO4, AGPAT1,
AGPAT2, AGR3, AGRN, AGTR2, AGTRAP, AGXT2, AHCTF1, AHCY, AHCYL2, AHDC1, AHI1, AHNAK, AHNAK2, AHSA1, AICDA, AIF1, AIFM2, AIFM3, AIP, AJAP1, AJUBA, AK2, AK3, AK9, AKAP1,
AKAP11, AKAP13, AKAP14, AKAP17A, AKAP3, AKAP4, AKAP6, AKAP8L, AKIRIN1, AKIRIN2, AKNA, AKR1A1, AKR1B1, AKR1C3, AKR1D1, AKR7A2, AKR7A3, AKT2, AKT3, ALAD, ALAS1, ALAS2, ALB, ALCAM, ALDH16A1,
ALDH1B1, ALDH1L2, ALDH2, ALDH3A2, ALDH3B1, ALDH4A1, ALDH7A1, ALDH9A1, ALDOC, ALG12, ALG13, ALG1L2, ALG3, ALG5, ALG6, ALG9, ALKBH3, ALKBH6, ALMS1, ALOX12B, ALOX15B, ALOX5, ALOX5AP, ALOXE3, ALPK2,
ALPK3, ALS2, ALS2CL, AMBN, AMBRA1, AMDHD1, AMDHD2, AMELY, AMER1, AMFR, AMMECR1, AMMECR1L, AMOT, AMOTL1, AMOTL2, AMPD1, AMT, AMZ2, ANAPC1, ANAPC15, ANAPC16, ANAPC5, ANAPC7, ANGEL2, ANGPT1,
ANGPTL6, ANK2, ANK3, ANKAR, ANKDD1A, ANKH, ANKIB1, ANKLE2, ANKMY1, ANKMY2, ANKRD11, ANKRD12, ANKRD13B, ANKRD13C, ANKRD13D, ANKRD16, ANKRD17, ANKRD2, ANKRD22, ANKRD23, ANKRD24, ANKRD26, ANKRD27, ANKRD30A, ANKRD30B,
ANKRD44, ANKRD50, ANKRD52, ANKRD54, ANKRD6, ANKRD7, ANKS1B, ANKS3, ANKS6, ANKZF1, ANLN, ANO1, ANO10, ANO2, ANO4, ANO5, ANO6, ANO8, ANO9, ANOS1, ANP32E, ANPEP, ANTKMT, ANTXR1, ANTXR2,
ANXA1, ANXA2, ANXA3, ANXA4, ANXA5, ANXA6, ANXA9, AOAH, AOC1, AOC2, AOPEP, AOX1, AP1B1, AP1G1, AP1M1, AP1M2, AP1S1, AP1S2, AP1S3, AP2A1, AP2A2, AP2B1, AP3D1, AP3M1, AP3M2,
AP4E1, AP4M1, APAF1, APBA2, APBA3, APBB1, APBB3, APC, APC2, APCDD1, APEH, APEX2, APH1A, APLP1, APLP2, APMAP, APOA5, APOBEC2, APOBEC3D, APOBEC3H, APOBR, APOC1, APOC3, APOD, APOE,
APOF, APOL2, APOL3, APOL4, APOL6, APOM, APOO, APOOL, APP, APPBP2, APPL1, APPL2, AQP1, AQP3, AQP4, AQP7, AQP9, AQR, AR, ARAF, ARAP1, ARAP2, ARAP3, ARCN1, AREL1,
ARFGAP2, ARFGAP3, ARFGEF1, ARFGEF2, ARFGEF3, ARFIP2, ARHGAP1, ARHGAP12, ARHGAP15, ARHGAP17, ARHGAP20, ARHGAP21, ARHGAP22, ARHGAP25, ARHGAP26, ARHGAP27, ARHGAP29, ARHGAP30, ARHGAP33, ARHGAP35, ARHGAP36, ARHGAP39, ARHGAP4, ARHGAP44, ARHGAP45,
ARHGAP5, ARHGAP6, ARHGAP9, ARHGDIB, ARHGDIG, ARHGEF1, ARHGEF10L, ARHGEF11, ARHGEF12, ARHGEF15, ARHGEF16, ARHGEF17, ARHGEF18, ARHGEF19, ARHGEF2, ARHGEF25, ARHGEF26, ARHGEF3, ARHGEF37, ARHGEF4, ARHGEF40, ARHGEF6, ARHGEF9, ARID1A, ARID1B,
ARID2, ARID4B, ARID5A, ARIH1, ARK2C, ARL13B, ARL16, ARL3, ARL4A, ARL5A, ARL5B, ARL6IP1, ARMC2, ARMC3, ARMC8, ARMC9, ARMCX1, ARMCX2, ARMCX3, ARMCX6, ARMH4, ARNT, ARNT2, ARPC1A, ARPC1B,
ARPC2, ARPP21, ARR3, ARRB1, ARRB2, ARRDC1, ARRDC2, ARRDC4, ARSA, ARSB, ARSD, ARSF, ARSG, ARSH, ARSK, ART3, ART5, ARTN, ARV1, ARVCF, ASAH1, ASAP1, ASAP2, ASAP3, ASB11,
ASB12, ASB2, ASB4, ASB5, ASB8, ASB9, ASCC2, ASCC3, ASGR2, ASH1L, ASH2L, ASIC1, ASL, ASMT, ASMTL, ASNSD1, ASPG, ASPH, ASPHD2, ASPM, ASPSCR1, ASS1, ASTN2, ASXL1, ASXL3,
ATAD2B, ATAD5, ATAT1, ATE1, ATF1, ATF6, ATF6B, ATF7IP, ATG10, ATG13, ATG16L2, ATG2A, ATG2B, ATG3, ATG4A, ATG4C, ATG4D, ATG7, ATG9A, ATG9B, ATL1, ATL2, ATM, ATMIN, ATN1,
ATOH8, ATOSA, ATP10A, ATP10B, ATP10D, ATP11A, ATP11B, ATP11C, ATP13A1, ATP13A3, ATP13A4, ATP1A2, ATP1B1, ATP1B2, ATP1B3, ATP1B4, ATP2A1, ATP2A2, ATP2A3, ATP2B1, ATP2B3, ATP2C1, ATP4A, ATP5F1A, ATP5F1C,
ATP5MC2, ATP5ME, ATP5MJ, ATP5PB, ATP5PF, ATP5PO, ATP6AP1, ATP6AP2, ATP6V0A1, ATP6V0A2, ATP6V0B, ATP6V0D1, ATP6V1A, ATP6V1B1, ATP6V1B2, ATP6V1C2, ATP6V1E1, ATP6V1G3, ATP6V1H, ATP7A, ATP8A1, ATP8A2, ATP8B2, ATP8B3, ATP8B4,
ATP9A, ATP9B, ATPAF1, ATPAF2, ATPSCKMT, ATR, ATRAID, ATRX, ATXN2, ATXN2L, ATXN7, ATXN7L2, ATXN7L3, AUH, AUP1, AUTS2, AVEN, AWAT1, AWAT2, AXDND1, AXIN1, AXL, B3GALNT1, B3GLCT, B3GNT9,
B4GALNT3, B4GALT4, B4GALT7, B4GAT1, B9D1, B9D2, BABAM1, BABAM2, BACH1, BACH2, BAG6, BAHCC1, BAIAP2, BAIAP3, BAK1, BANK1, BAP1, BARHL1, BATF2, BAZ1A, BAZ2A, BAZ2B, BBOF1, BBS2, BBS7,
BBX, BCAM, BCAP31, BCAS2, BCAS3, BCAT1, BCAT2, BCKDHA, BCKDK, BCL11A, BCL11B, BCL2L12, BCL2L13, BCL3, BCL7A, BCL9L, BCLAF1, BCLAF3, BCO2, BCR, BDH1, BDKRB2, BECN1, BEND2, BEND6,
BEX1, BEX2, BEX3, BEX4, BEX5, BFSP1, BFSP2, BGN, BHMT, BICD1, BICD2, BICDL2, BICRA, BICRAL, BID, BIK, BIN1, BIN2, BIN3, BIRC6, BLK, BLOC1S2, BLOC1S3, BLTP1, BLTP2,
BLTP3A, BLTP3B, BLVRB, BMP1, BMP15, BMP6, BMP7, BMPR1A, BMPR1B, BMPR2, BMS1, BMX, BNC1, BNC2, BNIP1, BNIP2, BOC, BOD1, BOD1L1, BOK, BORA, BPGM, BPHL, BPI, BPIFB4,
BPTF, BRAF, BRAP, BRCA1, BRCC3, BRD10, BRD2, BRD3, BRD4, BRD7, BRD8, BRD9, BRF1, BRF2, BRI3BP, BRICD5, BRME1, BRPF1, BRS3, BRSK1, BRSK2, BRWD1, BSDC1, BSG, BSN,
BSPRY, BST2, BTAF1, BTBD1, BTBD16, BTBD17, BTBD3, BTBD9, BTD, BTF3, BTG2, BTN1A1, BTN3A1, BTN3A2, BTN3A3, BTNL9, BUB1, BUB1B, BUB3, BUD13, BUD23, BZW1, BZW2, C10orf67, C10orf90,
C11orf16, C11orf24, C11orf65, C12orf43, C12orf56, C12orf57, C12orf76, C14orf180, C14orf93, C16orf46, C16orf86, C16orf89, C16orf90, C17orf75, C19orf25, C19orf44, C1GALT1, C1GALT1C1, C1orf115, C1orf122, C1orf146, C1orf159, C1orf174, C1orf226, C1orf35,
C1orf56, C1QB, C1QBP, C1QL1, C1QL3, C1QTNF12, C1QTNF2, C1RL-AS1, C1S, C2, C20orf96, C2CD2, C2CD2L, C2CD5, C3orf62, C4BPA, C5orf22, C5orf34, C6orf118, C6orf62, C6orf89, C7, C7orf57, C8B, C8G,
C9orf43, C9orf72, C9orf78, C9orf85, CA1, CA11, CA12, CA13, CA14, CA6, CAAP1, CABCOCO1, CABIN1, CABLES1, CABP4, CACHD1, CACNA1A, CACNA1B, CACNA1C, CACNA1G, CACNA1H, CACNA1I, CACNA1S, CACNA2D1, CACNA2D2,
CACNA2D3, CACNA2D4, CACNB2, CACNB4, CACNG4, CACTIN, CACUL1, CAD, CADM1, CADPS, CADPS2, CALCB, CALCOCO1, CALCOCO2, CALD1, CALR, CALR3, CAMK1D, CAMK2B, CAMK2D, CAMK2G, CAMKK1, CAMKK2, CAMKMT, CAMP,
CAMSAP1, CAMSAP2, CAMSAP3, CAMTA2, CAND2, CANT1, CANX, CAP1, CAPG, CAPN1, CAPN10, CAPN11, CAPN12, CAPN15, CAPN2, CAPN3, CAPN5, CAPN6, CAPN7, CAPN9, CAPNS1, CAPRIN1, CAPRIN2, CAPS2, CAPZB,
CARD10, CARD14, CARD19, CARD6, CARF, CARMIL1, CARMIL2, CARMIL3, CARNMT1, CARNS1, CARS1, CARTPT, CASC3, CASK, CASKIN1, CASKIN2, CASP1, CASP10, CASP2, CASP9, CAST, CASTOR1, CASZ1, CAT, CATSPER1,
CATSPER4, CATSPERB, CATSPERE, CATSPERG, CATSPERQ, CATSPERT, CAV1, CBFA2T2, CBFA2T3, CBFB, CBL, CBLL1, CBLN4, CBR3-AS1, CBS, CBX1, CBX2, CBX3, CBX4, CBX5, CBX7, CBY1, CC2D1A, CC2D1B, CC2D2A,
CCDC102A, CCDC106, CCDC12, CCDC120, CCDC125, CCDC13, CCDC134, CCDC136, CCDC137, CCDC14, CCDC146, CCDC149, CCDC15, CCDC158, CCDC160, CCDC17, CCDC170, CCDC171, CCDC178, CCDC18, CCDC191, CCDC198, CCDC22, CCDC30, CCDC32,
CCDC38, CCDC39, CCDC40, CCDC43, CCDC47, CCDC50, CCDC51, CCDC57, CCDC6, CCDC61, CCDC62, CCDC63, CCDC68, CCDC7, CCDC73, CCDC74B, CCDC77, CCDC80, CCDC81, CCDC88A, CCDC88B, CCDC9, CCDC90B, CCDC92, CCHCR1,
CCK, CCKBR, CCL13, CCL2, CCL22, CCM2, CCM2L, CCN4, CCNB1, CCNB3, CCND3, CCNE1, CCNG1, CCNH, CCNK, CCNQ, CCNT1, CCNY, CCS, CCSER2, CCT2, CCT3, CCT4, CCT5, CCT6A,
CCT6B, CCT7, CD101, CD109, CD151, CD163, CD164, CD164L2, CD177, CD180, CD1A, CD1B, CD1E, CD2, CD200R1, CD22, CD274, CD276, CD2BP2, CD300A, CD34, CD38, CD3D, CD3E, CD3G,
CD4, CD40LG, CD44, CD47, CD5, CD55, CD58, CD6, CD63, CD68, CD69, CD7, CD70, CD74, CD79A, CD81, CD86, CD9, CD93, CD96, CD99, CD99L2, CDA, CDADC1, CDC123,
CDC14B, CDC20, CDC27, CDC34, CDC37L1, CDC40, CDC42BPA, CDC42BPB, CDC42BPG, CDC42EP1, CDC45, CDC50A, CDC5L, CDC6, CDC7, CDC73, CDCA2, CDCA7L, CDCA8, CDH11, CDH13, CDH16, CDH17, CDH2, CDH22,
CDH24, CDH4, CDH5, CDH6, CDHR1, CDHR3, CDIN1, CDIP1, CDK10, CDK12, CDK13, CDK16, CDK18, CDK19, CDK2AP1, CDK4, CDK5, CDK5RAP1, CDK5RAP2, CDK5RAP3, CDK6, CDK7, CDK8, CDK9, CDKAL1,
CDKL3, CDKN1A, CDKN2A, CDKN2C, CDKN3, CDO1, CDON, CDR2L, CDS1, CDS2, CDT1, CDYL, CDYL2, CEACAM21, CEACAM3, CEACAM4, CEBPZ, CECR2, CELA1, CELA2A, CELA3A, CELF1, CELF2, CELF6, CELSR1,
CELSR2, CENATAC, CENPC, CENPE, CENPF, CENPI, CENPM, CENPO, CENPT, CENPX, CEP112, CEP120, CEP128, CEP131, CEP135, CEP152, CEP162, CEP164, CEP170, CEP170B, CEP192, CEP250, CEP350, CEP41, CEP43,
CEP55, CEP57, CEP68, CEP70, CEP72, CEP78, CEP85, CEP85L, CEP89, CEP95, CERCAM, CERK, CERS2, CERS4, CERT1, CES1, CES2, CES3, CES4A, CETN2, CETP, CFAP119, CFAP221, CFAP251, CFAP263,
CFAP300, CFAP410, CFAP45, CFAP46, CFAP47, CFAP52, CFAP65, CFAP69, CFAP77, CFAP91, CFAP92, CFAP97, CFB, CFH, CFI, CFL1, CFLAR, CFP, CGAS, CGN, CGNL1, CGREF1, CHAF1A, CHAF1B, CHCHD1,
CHCHD2, CHCHD4, CHCHD5, CHCHD6, CHD1, CHD2, CHD3, CHD4, CHD5, CHD6, CHD7, CHD8, CHD9, CHERP, CHFR, CHGA, CHI3L1, CHI3L2, CHIC1, CHIC2, CHID1, CHKA, CHL1, CHLSN, CHM,
CHMP1A, CHMP2A, CHMP7, CHN1, CHN2, CHORDC1, CHPF, CHPT1, CHRAC1, CHRD, CHRDL1, CHRDL2, CHRNA10, CHRNA6, CHRNA9, CHRNB1, CHRNB4, CHRND, CHRNE, CHST11, CHST15, CHST2, CHST7, CHST9, CHSY1,
CHTF18, CHUK, CIAO2B, CIAO3, CIAPIN1, CIB2, CIB4, CIBAR1, CIC, CIITA, CILK1, CILP2, CIMAP1A, CIMAP1B, CIMIP2C, CIMIP6, CINP, CIRBP, CIRSR, CIT, CITED1, CIZ1, CKAP2, CKAP5, CKB,
CKS2, CLASP1, CLASP2, CLASRP, CLCA2, CLCN6, CLCNKA, CLCNKB, CLDN10, CLDN18, CLDN2, CLDN7, CLEC10A, CLEC11A, CLEC12A, CLEC16A, CLEC17A, CLEC3B, CLEC4C, CLEC4E, CLEC7A, CLHC1, CLIC2, CLIC3, CLIC4,
CLIC5, CLIC6, CLINT1, CLIP1, CLIP2, CLIP4, CLK3, CLMN, CLN8, CLNK, CLPB, CLPP, CLPTM1, CLPTM1L, CLPX, CLSPN, CLSTN1, CLSTN3, CLTA, CLTC, CLTCL1, CLTRN, CLUH, CMBL, CMC1,
CMC4, CMIP, CMTM4, CMTM7, CMYA5, CNBD1, CNDP1, CNDP2, CNFN, CNGA4, CNGB1, CNGB3, CNIH3, CNIH4, CNKSR1, CNKSR2, CNKSR3, CNMD, CNN1, CNN2, CNN3, CNNM2, CNNM3, CNNM4, CNOT1,
CNOT10, CNOT12, CNOT6L, CNOT8, CNPPD1, CNTLN, CNTN3, CNTN4, CNTN5, CNTNAP1, CNTRL, CNTROB, COA1, COASY, COBL, COG1, COG3, COG5, COG6, COG7, COIL, COL11A1, COL12A1, COL14A1, COL15A1,
COL16A1, COL17A1, COL18A1, COL19A1, COL1A2, COL21A1, COL23A1, COL24A1, COL25A1, COL27A1, COL28A1, COL3A1, COL4A6, COL5A1, COL5A2, COL5A3, COL6A5, COL6A6, COL7A1, COL8A2, COL9A3, COLEC11, COLEC12, COLGALT1, COLGALT2,
COMMD10, COMMD7, COMP, COMTD1, COP1, COPA, COPB1, COPB2, COPE, COPG1, COPG2, COPRS, COPS3, COPS4, COPS5, COPS6, COPS7A, COPS8, COPZ1, COPZ2, COQ10A, COQ3, COQ7, COQ8A, COQ9,
CORIN, CORO1A, CORO2A, CORO2B, CORO6, COTL1, COX11, COX6B1, COX6C, COX7A1, COX7B, COX7C, COXFA4, COXFA4L2, CP, CPA6, CPAMD8, CPD, CPE, CPEB1, CPEB3, CPED1, CPLANE1, CPM, CPN2,
CPNE1, CPNE3, CPNE4, CPNE5, CPNE7, CPNE8, CPO, CPOX, CPPED1, CPQ, CPS1, CPSF1, CPSF2, CPSF3, CPSF6, CPT1C, CPVL, CPXCR1, CPXM1, CPXM2, CPZ, CR1, CR2, CRABP2, CRACDL,
CRACR2A, CRACR2B, CRAMP1, CRAT, CRB1, CRB2, CRCP, CREB3, CREB3L1, CREB3L2, CREB3L4, CREB5, CREBL2, CREBRF, CREG2, CRELD1, CRELD2, CREM, CRHBP, CRIM1, CRIP1, CRIP2, CRISPLD1, CRLF1, CRLF3,
CRLS1, CRNKL1, CROCC, CRPPA, CRTAC1, CRTAM, CRTAP, CRTC1, CRTC2, CRTC3, CRY2, CRYAB, CRYBB2, CRYBG1, CRYBG2, CRYGN, CRYL1, CSAD, CSDC2, CSDE1, CSE1L, CSF1, CSF1R, CSF2RA, CSF2RB,
CSGALNACT1, CSGALNACT2, CSK, CSMD1, CSMD2, CSNK1A1, CSNK1G2, CSNK2A2, CSNK2B, CSPG4, CSPG5, CSRNP2, CSRP1, CST6, CSTF1, CSTF2, CSTF3, CTAG2, CTBS, CTCF, CTDNEP1, CTDSP1, CTDSP2, CTHRC1, CTIF,
CTNNA1, CTNNAL1, CTNNBL1, CTPS2, CTR9, CTSB, CTSC, CTSE, CTSF, CTSH, CTSK, CTSL, CTSO, CTSW, CTTNBP2, CTTNBP2NL, CTU1, CTU2, CUEDC1, CUEDC2, CUL1, CUL2, CUL3, CUL5, CUL7,
CUL9, CUTA, CUTC, CUX1, CUX2, CWC22, CWC27, CWF19L2, CX3CL1, CXADR, CXCL13, CXCL14, CXCL16, CXorf38, CXorf58, CXorf65, CXorf66, CXXC1, CXXC4, CYB561D1, CYB5A, CYB5B, CYB5D2, CYB5R1, CYB5R3,
CYB5R5, CYBC1, CYFIP1, CYFIP2, CYLC1, CYLD, CYP11A1, CYP20A1, CYP24A1, CYP26B1, CYP2C8, CYP2E1, CYP2F1, CYP2J2, CYP2S1, CYP39A1, CYP3A43, CYP4B1, CYP7B1, CYREN, CYRIA, CYSLTR1, CYTH1, CYTIP, CZIB,
DAAM1, DAAM2, DAB1, DAB2, DAB2IP, DACH2, DAGLA, DAGLB, DALRD3, DAPK1, DAPK2, DAPP1, DARS1, DARS2, DAW1, DAXX, DAZAP1, DAZAP2, DBF4B, DBN1, DBNDD1, DBNL, DBP, DBT, DBX1,
DBX2, DCAF1, DCAF11, DCAF12, DCAF12L1, DCAF4, DCAF5, DCAF7, DCAF8, DCAKD, DCBLD1, DCBLD2, DCC, DCDC1, DCDC2, DCHS2, DCLK2, DCLK3, DCP1B, DCST2, DCSTAMP, DCT, DCTN2, DCUN1D2, DCX,
DDAH1, DDAH2, DDB1, DDHD1, DDI2, DDIT3, DDIT4, DDN, DDR1, DDR2, DDRGK1, DDX10, DDX11, DDX17, DDX18, DDX20, DDX23, DDX25, DDX27, DDX31, DDX3Y, DDX41, DDX42, DDX43, DDX46,
DDX47, DDX49, DDX5, DDX54, DDX55, DDX56, DDX6, DDX60, DDX60L, DECR1, DECR2, DEDD2, DEF6, DEF8, DEFB1, DELE1, DENND11, DENND1A, DENND1B, DENND1C, DENND2A, DENND2B, DENND2C, DENND2D, DENND3,
DENND4A, DENND4B, DENND4C, DENND5A, DENND5B, DENND6A, DENND6B, DENR, DEPDC1B, DEPDC5, DERA, DERL1, DERL3, DES, DESI1, DEUP1, DFFA, DGAT2, DGAT2L6, DGCR2, DGCR6, DGCR6L, DGKA, DGKB, DGKE,
DGKH, DGKQ, DGKZ, DGLUCY, DHCR24, DHCR7, DHDDS, DHDH, DHODH, DHPS, DHRS12, DHRS4L2, DHRS7, DHRS9, DHRSX, DHX16, DHX30, DHX32, DHX35, DHX36, DHX37, DHX38, DHX40, DHX57, DHX8,
DIAPH2, DIP2A, DIP2B, DIP2C, DIPK1A, DIPK1B, DIPK2A, DIPK2B, DIS3, DIS3L, DIXDC1, DKC1, DKK3, DKKL1, DLAT, DLC1, DLEC1, DLG1, DLG2, DLG3, DLG4, DLG5, DLGAP1, DLGAP2, DLGAP3,
DLGAP4, DLGAP5, DLK2, DLL3, DLL4, DLST, DLX1, DLX2, DLX3, DMAC2, DMAP1, DMBT1, DMGDH, DMKN, DMPK, DMRT1, DMRT3, DMRTA2, DMTF1, DMTN, DMXL1, DMXL2, DNA2, DNAAF1, DNAAF10,
DNAAF6, DNAAF9, DNAH1, DNAH10, DNAH17, DNAH3, DNAH7, DNAH9, DNAI3, DNAI4, DNAJA1, DNAJA3, DNAJA4, DNAJB11, DNAJB12, DNAJB2, DNAJB6, DNAJC1, DNAJC10, DNAJC11, DNAJC15, DNAJC16, DNAJC6, DNAJC7, DNAJC8,
DNAJC9, DNAL1, DNALI1, DNASE1L1, DND1, DNER, DNHD1, DNM1, DNM1L, DNM2, DNM3, DNMT1, DNMT3A, DNMT3B, DNPEP, DNTTIP1, DNTTIP2, DOCK1, DOCK10, DOCK11, DOCK3, DOCK4, DOCK5, DOCK6, DOCK7,
DOCK9, DOHH, DOK2, DOK3, DOK4, DOK5, DONSON, DOP1A, DOP1B, DOT1L, DPAGT1, DPCD, DPEP2, DPEP3, DPF1, DPF2, DPH3, DPH6, DPH7, DPP3, DPP4, DPP6, DPP8, DPP9, DPY19L1,
DPY19L3, DPY19L4, DPYSL2, DPYSL3, DPYSL4, DRAP1, DRAXIN, DRC10, DRC11, DRC3, DRC8, DRC9, DRD2, DROSHA, DRP2, DSC2, DSC3, DSE, DSEL, DSG1, DSTYK, DTNA, DTNB, DTNBP1, DTWD1,
DTX1, DTX2, DTX4, DUOX1, DUOX2, DUS1L, DUS3L, DUSP1, DUSP11, DUSP15, DUSP19, DUSP22, DUSP26, DUSP29, DVL2, DVL3, DYM, DYNC1H1, DYNC1I1, DYNC1I2, DYNC1LI2, DYNC2H1, DYNC2I1, DYNC2I2, DYNC2LI1,
DYNLRB1, DYNLT3, DYRK1A, DYRK1B, DYRK3, DYRK4, DZANK1, DZIP1L, DZIP3, E2F4, E2F7, E4F1, EAF1, EAPP, EBF1, EBF2, EBF3, EBF4, EBI3, EBNA1BP2, EBP, EBPL, ECD, ECE1, ECEL1,
ECH1, ECHDC2, ECHDC3, ECI1, ECM1, ECPAS, ECSIT, ECT2, ECT2L, EDA2R, EDC4, EDEM1, EDEM3, EDN3, EDNRA, EEA1, EED, EEF1A2, EEF1AKMT3, EEF1B2, EEF1D, EEF1G, EEF2, EEF2K, EEFSEC,
EEIG1, EEIG2, EEPD1, EFCAB12, EFCAB13, EFCAB5, EFCAB6, EFCAB7, EFCC1, EFHB, EFHC1, EFHC2, EFHD1, EFL1, EFNA2, EFNB1, EFNB3, EFR3A, EFS, EFTUD2, EGF, EGFL6, EGFL7, EGFLAM, EGFR,
EGR2, EHBP1, EHBP1L1, EHD1, EHD2, EHD3, EHF, EHMT1, EHMT2, EIF1AD, EIF1AX, EIF1AY, EIF2A, EIF2AK1, EIF2AK2, EIF2B2, EIF2B3, EIF2B4, EIF2D, EIF2S3, EIF3A, EIF3B, EIF3D, EIF3E, EIF3F,
EIF3G, EIF3H, EIF3I, EIF3L, EIF4B, EIF4E, EIF4E2, EIF4ENIF1, EIF4G1, EIF4G2, EIF4G3, EIF5, EIF5B, EIF6, ELAC2, ELAPOR1, ELAPOR2, ELF1, ELF4, ELFN2, ELK1, ELMO1, ELMO2, ELMO3, ELMOD3,
ELOA, ELOB, ELOF1, ELOVL1, ELOVL2, ELOVL5, ELOVL7, ELP1, ELP2, ELP3, EMB, EMC1, EMC10, EMC2, EMC3, EMC7, EMC8, EMCN, EMG1, EMID1, EMILIN1, EMILIN2, EMILIN3, EML3, EML4,
EML5, EMP1, EMP3, EMSY, EMX2, ENAH, ENDOD1, ENDOV, ENKD1, ENO1, ENO2, ENOX2, ENPEP, ENPP2, ENPP4, ENPP6, ENSA, ENTPD2, ENTPD4, ENTPD5, ENTPD6, ENTPD8, ENTREP1, ENY2, EOLA1,
EOMES, EP300, EP400, EPB41, EPB41L2, EPB41L4A, EPB41L4B, EPB41L5, EPC1, EPG5, EPHA1, EPHA10, EPHA5, EPHA8, EPHB1, EPHB2, EPHB4, EPHB6, EPHX1, EPHX2, EPHX4, EPN1, EPRS1, EPS15L1, EPS8,
EPS8L1, EPS8L2, EPSTI1, EPX, EPYC, ERAP1, ERBB2, ERBB3, ERBB4, ERBIN, ERC2, ERCC1, ERCC3, ERF, ERG, ERGIC2, ERGIC3, ERI2, ERI3, ERICH1, ERICH3, ERLIN1, ERMAP, ERMN, ERMP1,
ERN1, ERO1A, ERO1B, ERP44, ESAM, ESCO1, ESD, ESF1, ESPL1, ESPNL, ESR1, ESR2, ESRP1, ESRP2, ESRRB, ESRRG, ESS2, ESX1, ESYT1, ESYT2, ESYT3, ETF1, ETFB, ETHE1, ETNK2,
ETS1, ETV1, ETV2, ETV3, ETV4, ETV5, ETV6, ETV7, EVA1A, EVC, EVC2, EVI5, EVI5L, EVL, EVPL, EWSR1, EXD1, EXD3, EXO1, EXO5, EXOC1, EXOC2, EXOC3L1, EXOC3L2, EXOC4,
EXOC6, EXOC6B, EXOC7, EXOG, EXOSC10, EXOSC5, EXOSC7, EXOSC8, EXOSC9, EXPH5, EXT2, EXTL2, EXTL3, EYA1, EYA4, EZH1, EZR, F11R, F13A1, F2RL1, F2RL3, F7, F9, FAAH, FAAH2,
FAAP100, FAAP24, FADS2, FAF1, FAM107B, FAM114A1, FAM114A2, FAM120A, FAM120B, FAM120C, FAM131A, FAM131C, FAM135A, FAM135B, FAM13A, FAM13B, FAM13C, FAM149A, FAM161A, FAM162A, FAM169A, FAM177A1, FAM184A, FAM187B, FAM193B,
FAM199X, FAM204A, FAM209B, FAM221A, FAM222B, FAM234A, FAM234B, FAM241A, FAM3A, FAM3B, FAM50A, FAM53A, FAM53B, FAM76B, FAM81A, FAM81B, FAM89B, FAM8A1, FAM91A1, FAN1, FANCA, FANCB, FANCD2, FANCE, FANCG,
FANK1, FARP1, FARSB, FASN, FASTKD1, FASTKD2, FASTKD4, FAT2, FAT3, FAT4, FATE1, FAU, FAXC, FAXDC2, FBF1, FBH1, FBL, FBLIM1, FBLN1, FBLN2, FBN2, FBN3, FBXL12, FBXL13, FBXL15
